eukaryotic translation initiation factor 3 complex, eIF3m
Nakaseomyces glabratus CBS 138, Gene Ontology annotations

An eukaryotic translation initiation factor 3 complex that contains the PCI-domain protein eIF3m.

Identifier: GO:0071541
Synonyms: eIF3m-containing eukaryotic translation initiation factor 3 complex
Parent terms: is a eukaryotic translation initiation factor 3 complex
Aspect: cellular component
Evidence codes: IEA electronic annotation

Genes annotated directly: part of, IEA (5):
- CAGL0H04675g
- CAGL0M01804g
- CAGL0M13893g
- PRT1 (translation initiation factor eIF3 core subunit b)
- TIF34 (translation initiation factor eIF3 subunit i)
